Organism: Homo sapiens
Source: Enrichr library Azimuth Cell Types 2021
Set type: marker genes of a cell type
Resource: https://azimuth.hubmapconsortium.org/

Genes (10):
SDK1, ZFHX3, COL24A1, KLK7, MDFIC, SEMA3D, FEZF2, MCTP2, ASIC2, CHN2

Gene list: FEZF2+ KLK7+ Layer 6 Glutamatergic Neuron CL0000679
